Organism: Homo sapiens
Source: Enrichr library PFOCR Pathways 2023
Set type: genes read from a pathway figure of a published paper
Resource: https://pfocr.wikipathways.org/

Genes (62):
ACKR3, ALDH2, ALPL, APP, AR, BAX, BCL2, BRAF, CA1, CAMK2B, CXCR3, EP300, EPHX2, ERBB2, ESR2, F2, F2R, F7, FGF2, FTL, FTL1-PS2, FYN, GLUL, HTR2B, IKBKE,
JAK2, JUN, KDR, KIT, MAPK10, MAPT, MDM2, MET, MMP12, MMP15, MMP2, MMP3, MPO, MYLK, NCF1, NOS2, NOS3, NR1I3, OLR1, PDE3A, PPARG, PPP3CA, PRKCD, PRKCE, PRKCG,
PRKCH, PRKCZ, PTGS2, SELE, SRC, SYK, TERT, TKT, TNF, TOP2A, VCP, VDR

Gene set: PMC7810546 F7
Study: PMC7810546
